# protein localization to organelle (GO:0033365)

Organism: Danio rerio
Source: FishEnrichr library GO Biological Process GeneRIF
Set type: genes linked to the term through PubMed papers that mention both

Genes (13):
192346, ago2, cav1, cc2d2a, ccnd1, dre-mir-9-1, hs1bp3, mos, net1, pik3r4, rab8a, stac3, yap1
